microRNA set: NONHSAG000932
Species: Homo sapiens
Database: miEAA, NPInter mature

microRNAs (54):
hsa-miR-129-5p, hsa-miR-1306-3p, hsa-miR-130a-3p, hsa-miR-130b-3p, hsa-miR-135b-5p, hsa-miR-138-2-3p, hsa-miR-140-3p, hsa-miR-155-3p, hsa-miR-16-1-3p, hsa-miR-187-3p, hsa-miR-192-3p, hsa-miR-193b-3p, hsa-miR-199a-5p, hsa-miR-199b-5p, hsa-miR-19b-1-5p, hsa-miR-204-3p, hsa-miR-205-5p, hsa-miR-212-5p, hsa-miR-214-5p, hsa-miR-215-5p, hsa-miR-217-5p, hsa-miR-218-1-3p, hsa-miR-223-3p, hsa-miR-224-5p, hsa-miR-28-3p,
hsa-miR-301a-3p, hsa-miR-301b-3p, hsa-miR-3118, hsa-miR-3139, hsa-miR-324-3p, hsa-miR-328-3p, hsa-miR-33a-3p, hsa-miR-33b-3p, hsa-miR-3529-5p, hsa-miR-3666, hsa-miR-379-3p, hsa-miR-382-5p, hsa-miR-384, hsa-miR-4295, hsa-miR-4458, hsa-miR-4500, hsa-miR-450a-1-3p, hsa-miR-452-3p, hsa-miR-454-3p, hsa-miR-455-3p, hsa-miR-4676-3p, hsa-miR-486-3p, hsa-miR-488-3p, hsa-miR-493-5p, hsa-miR-665,
hsa-miR-6893-3p, hsa-miR-708-3p, hsa-miR-877-3p, hsa-miR-892c-3p
